Organism: Bos taurus
Source: Gene Ontology annotations
Aspect: biological process
Evidence codes: IBA biological aspect of ancestor; IEA electronic annotation; ISS sequence or structural similarity

Genes annotated directly (3):
- UGDH (UDP-glucose 6-dehydrogenase): involved in, IBA; IEA
- TGDS (TDP-glucose 4,6-dehydratase): involved in, ISS; IEA
- B3GALT6 (beta-1,3-galactosyltransferase 6): involved in, IBA; IEA

Genes annotated directly: involved in, IEA (9):
F6QK68, B3GAT3, EXT1, EXT2, HS3ST3A1, HS3ST1, PXYLP1, HEXA, HS3ST3B1

Further genes annotated to more specific terms (6):
- ABCC5 (ATP binding cassette subfamily C member 5)
- DERPC (DERPC proline and glycine rich nuclear protein)
- HAS1 (hyaluronan synthase 1)
- HAS2 (hyaluronan synthase 2)
- HAS3 (hyaluronan synthase 3)
- IL1B (interleukin 1 beta)

GO term: glycosaminoglycan biosynthetic process
The chemical reactions and pathways resulting in the formation of glycosaminoglycans, any one of a group of linear polysaccharides composed of repeating disaccharide units.
Identifier: GO:0006024
Synonyms: glycosaminoglycan anabolism; glycosaminoglycan biosynthesis; glycosaminoglycan formation; glycosaminoglycan synthesis
Parent terms: is a aminoglycan biosynthetic process; is a glycosaminoglycan metabolic process
Child terms with annotated genes: hyaluronan biosynthetic process (6)
